Organism: Homo sapiens
Source: GeneSigDB
Tissue: Brain
Study organism: Human
Platform: Custom cDNA Array
Source paper: PMID 14744790, Table1b1

Genes (31):
- ARPC1A (actin related protein 2/3 complex subunit 1A)
- ARPC5 (actin related protein 2/3 complex subunit 5)
- ATP5PD (ATP synthase peripheral stalk subunit d)
- CLU (clusterin)
- CPE (carboxypeptidase E)
- CRIP2 (cysteine rich protein 2)
- CXCL12 (C-X-C motif chemokine ligand 12)
- DDB2 (damage specific DNA binding protein 2)
- DNAJA4 (DnaJ heat shock protein family (Hsp40) member A4)
- ERBB3 (erb-b2 receptor tyrosine kinase 3)
- FOS (Fos proto-oncogene, AP-1 transcription factor subunit)
- HSPA1A (heat shock protein family A (Hsp70) member 1A)
- ID2 (inhibitor of DNA binding 2)
- IGFBP5 (insulin like growth factor binding protein 5)
- ITPK1 (inositol-tetrakisphosphate 1-kinase)
- KIF22 (kinesin family member 22)
- LARGE1 (LARGE xylosyl- and glucuronyltransferase 1)
- MAP7 (microtubule associated protein 7)
- MCM7 (minichromosome maintenance complex component 7)
- MDH2 (malate dehydrogenase 2)
- NEDD9 (neural precursor cell expressed, developmentally down-regulated 9)
- NRCAM (neuronal cell adhesion molecule)
- PCCB (propionyl-CoA carboxylase subunit beta)
- PCDHA10 (protocadherin alpha 10)
- PLA2G15 (phospholipase A2 group XV)
- PTP4A1 (protein tyrosine phosphatase 4A1)
- TDG (thymine DNA glycosylase)
- UNG (uracil DNA glycosylase)
- XBP1 (X-box binding protein 1)
- YWHAG (tyrosine 3-monooxygenase/tryptophan 5-monooxygenase activation protein gamma)
- ZFP36L2 (ZFP36 like 2 zinc finger CCCH-type)

Signature: Brain_DiarraMehrpour04_33genes
Table 1b. Selected genes overexpressed in MCF7 compared with 1001 cell lines detected by cDNA microarray analysis
